PMC6291580 F1
Homo sapiens, Enrichr library PFOCR Pathways 2023

Study: PMC6291580
Set type: genes read from a pathway figure of a published paper
Resource: https://pfocr.wikipathways.org/

Genes (17):
FAM177A1 H2-Q7 IFNG H2-BL H2-Q2 H2-Q10 GM8909 STAT4 HLA-A H2-Q4 IRF8 H2-Q6 H2-K1 GM10499 IL19 H2-D1 H2-Q1
